Relations of Homo sapiens SYT15 in curated interaction databases, through Pathway Commons

SYT15 interacts with ATP6V0E1 (IntAct/BioGRID) [PMID 32296183]; CLEC2D (IntAct/BioGRID) [PMID 32296183]; ELAVL1 (BioGRID) [PMID 19322201]; FAM209A (IntAct/BioGRID) [PMID 32296183]; GPR152 (IntAct/BioGRID) [PMID 32296183]; GPX8 (IntAct/BioGRID) [PMID 32296183]; HTT (IntAct) [PMID 32814053]; NEK4 (IntAct/BioGRID) [PMID 25798074]; SENP2 (BioGRID) [PMID 29969578]; UCHL1 (BioGRID) [PMID 32120844].